# spondylocostal dysostosis 5

Organism: Danio rerio
Source: Alliance of Genome Resources disease annotations
Evidence codes: IEA electronic annotation

A spondylocostal dysostosis that has material basis in heterozygous, homozygous, or compound heterozygous mutation in the TBX6 gene on chromosome 16p11.2.

Associated genes (2):
- tbx6 (T-box transcription factor 6): implicated via orthology, IEA based on TBX6 (Hsa), Tbx6 (Mmu)
- tbx16l (T-box transcription factor 16, like): implicated via orthology, IEA based on TBX6 (Hsa), Tbx6 (Mmu)

Identifier: DOID:0112363
Synonyms: congenital scoliosis with or without rib anomalies; SCDO5; spondylothoracic dysostosis; TACS; TBX6-associated congenital scoliosis; TBX6-RELATED CONDITION
Parent terms: is a spondylocostal dysostosis; is a autosomal genetic disease
